postsynaptic density membrane
Mus musculus, Gene Ontology annotations

The membrane component of the postsynaptic density. This is the region of the postsynaptic membrane in which the population of neurotransmitter receptors involved in synaptic transmission are concentrated.

Identifier: GO:0098839
Parent terms: is a postsynaptic specialization membrane; part of postsynaptic density
Child terms with annotated genes: extrinsic component of postsynaptic density membrane (11)
Aspect: cellular component
Evidence codes: EXP inferred from experiment; IBA biological aspect of ancestor; IDA direct assay; IEA electronic annotation; IEP expression pattern; IMP mutant phenotype; ISO sequence orthology; ISS sequence or structural similarity; NAS non-traceable author statement

Genes annotated directly (81):
- Abhd17a (abhydrolase domain containing 17A): is active in, ISO; IEA | located in, ISS; IEA
- Abhd17b (abhydrolase domain containing 17B): is active in, ISO; IEA | located in, EXP PMID:27307232; IEA
- Adam22 (a disintegrin and metallopeptidase domain 22): is active in, IDA (part of glutamatergic synapse; part of brain) PMID:16990550; IDA (part of glutamatergic synapse; part of hippocampal formation) PMID:16990550; IMP (part of glutamatergic synapse; part of brain) PMID:16990550; IMP (part of glutamatergic synapse; part of hippocampal formation) PMID:16990550; 3 more
- Adcy1 (adenylate cyclase 1): is active in, IDA (part of forebrain) PMID:17335981; IEP (part of forebrain) PMID:17335981
- Adgrb3 (adhesion G protein-coupled receptor B3): is active in, IDA (part of cerebellar climbing fiber to Purkinje cell synapse) PMID:25611509
- Afdn (afadin, adherens junction formation factor): is active in, IDA (part of hippocampal mossy fiber to CA3 synapse) PMID:11827984
- Anp32e (acidic nuclear phosphoprotein 32 family member E): is active in, IDA (part of glutamatergic synapse; part of cerebellum) PMID:16420440
- Asic1 (acid-sensing ion channel 1): is active in, IEA; ISO
- Asic2 (acid-sensing ion channel 2): is active in, IDA PMID:19571134; IEP PMID:19571134; IMP PMID:19571134
- Cacng2 (calcium channel, voltage-dependent, gamma subunit 2): is active in, IDA (part of Schaffer collateral - CA1 synapse) PMID:27076426; IBA | located in, ISO; IEA
- Cacng3 (calcium channel, voltage-dependent, gamma subunit 3): is active in, IDA (part of Schaffer collateral - CA1 synapse) PMID:27076426; IBA; ISO | located in, ISO; IEA
- Cacng4 (calcium channel, voltage-dependent, gamma subunit 4): is active in, IBA; ISO | located in, ISO; IEA
- Cacng5 (calcium channel, voltage-dependent, gamma subunit 5): is active in, IBA | located in, IEA
- Cacng8 (calcium channel, voltage-dependent, gamma subunit 8): is active in, IDA (part of Schaffer collateral - CA1 synapse) PMID:27076426; IDA PMID:29490264; IDA (part of glutamatergic synapse; part of hippocampal formation) PMID:36429079; IBA; 1 more | located in, IEA
- Celsr3 (cadherin, EGF LAG seven-pass G-type receptor 3): is active in, IDA (part of glutamatergic synapse; part of hippocampal formation) PMID:34407949
- Clstn2 (calsyntenin 2): is active in, IDA (part of glutamatergic synapse; part of neocortex) PMID:12498782; IDA (part of glutamatergic synapse; part of cerebellum) PMID:12498782; IDA (part of glutamatergic synapse; part of hippocampal formation) PMID:12498782; IBA
- Clstn3 (calsyntenin 3): is active in, IDA (part of glutamatergic synapse; part of neocortex) PMID:12498782; IDA (part of glutamatergic synapse; part of cerebellum) PMID:12498782; IDA (part of glutamatergic synapse; part of hippocampal formation) PMID:12498782; IDA (part of glutamatergic synapse; part of brain) PMID:24613359; 2 more
- Crhr1 (corticotropin releasing hormone receptor 1): is active in, IDA (part of glutamatergic synapse; part of hippocampal formation) PMID:15183503
- Csmd2 (CUB and Sushi multiple domains 2): is active in, IDA (part of forebrain) PMID:31068362; IEP (part of forebrain) PMID:31068362
- Dcc (DCC netrin 1 receptor): is active in, IDA (part of Schaffer collateral - CA1 synapse) PMID:23291093; IEP (part of Schaffer collateral - CA1 synapse) PMID:23291093
- Efnb2 (ephrin B2): is active in, IDA (part of glutamatergic synapse; part of hippocampal formation) PMID:14699416
- Elfn1 (leucine rich repeat and fibronectin type III, extracellular 1): is active in, IDA (part of glutamatergic synapse; part of hippocampal formation) PMID:25047565; IEP (part of glutamatergic synapse; part of hippocampal formation) PMID:25047565; IMP (part of glutamatergic synapse; part of hippocampal formation) PMID:25047565
- Elfn2 (leucine rich repeat and fibronectin type III, extracellular 2): is active in, IDA PMID:31485013; IEP PMID:31485013
- Erbb4 (erb-b2 receptor tyrosine kinase 4): is active in, IDA (part of glutamatergic synapse; part of hippocampal formation) PMID:20393464; IDA PMID:24218551
- Gpr158 (G protein-coupled receptor 158): is active in, IDA PMID:30290982; IEP PMID:30290982; IMP PMID:30290982
- Gria1 (glutamate receptor, ionotropic, AMPA1 (alpha 1)): is active in, IDA (part of glutamatergic synapse; part of hippocampal formation) PMID:14555717; IDA PMID:29490264; IBA; ISO | located in, IDA PMID:21172611; IEA
- Gria2 (glutamate receptor, ionotropic, AMPA2 (alpha 2)): is active in, IDA (part of glutamatergic synapse; part of hippocampal formation) PMID:14555717; IDA PMID:29490264; IBA; ISO | located in, EXP PMID:20547133; IEA
- Gria3 (glutamate receptor, ionotropic, AMPA3 (alpha 3)): is active in, IBA; ISO | located in, ISS; IEA; ISO
- Grid1 (glutamate receptor, ionotropic, delta 1): is active in, IDA (part of glutamatergic synapse; part of hippocampal formation) PMID:25001082; IDA (part of dopaminergic neuron) PMID:28696429; IBA
- Grid2 (glutamate receptor, ionotropic, delta 2): is active in, IDA (part of parallel fiber to Purkinje cell synapse) PMID:20395510; IMP (part of parallel fiber to Purkinje cell synapse) PMID:20395510; IBA; ISO; 1 more | located in, IEA
- Grik3 (glutamate receptor, ionotropic, kainate 3): is active in, IDA (part of glutamatergic synapse; part of hippocampal formation) PMID:26448475; IEP (part of glutamatergic synapse; part of hippocampal formation) PMID:26448475; IBA
- Grik5 (glutamate receptor, ionotropic, kainate 5 (gamma 2)): is active in, IDA (part of hippocampal mossy fiber to CA3 synapse) PMID:12954862; IBA
- Grin1 (glutamate receptor, ionotropic, NMDA1 (zeta 1)): is active in, IDA (part of glutamatergic synapse; part of hippocampal formation) PMID:19726645; ISO | located in, ISS; IEA; ISO
- Grin2a (glutamate receptor, ionotropic, NMDA2A (epsilon 1)): is active in, IDA (part of glutamatergic synapse; part of hippocampal formation) PMID:19726645; IBA | located in, ISO; IEA
- Grin2b (glutamate receptor, ionotropic, NMDA2B (epsilon 2)): is active in, IDA (part of glutamatergic synapse; part of hippocampal formation) PMID:19726645; IBA; ISO | located in, IEA
- Grin2c (glutamate receptor, ionotropic, NMDA2C (epsilon 3)): is active in, IDA (part of cerebellum) PMID:11422443; IBA
- Grin3a (glutamate receptor ionotropic, NMDA3A): is active in, IDA (part of amygdala) PMID:35700736; IBA; ISO; IEA
- Hspb1 (heat shock protein family B (small) member 1): located in, ISO
- Igsf21 (immunoglobulin superfamily, member 21): is active in, IDA PMID:28864826; IEP PMID:28864826; IMP PMID:28864826; IBA
- Iqsec2 (IQ motif and Sec7 domain 2): is active in, IDA (part of cerebellum) PMID:18164504; IDA (part of hippocampal formation) PMID:18164504; IEP (part of cerebellum) PMID:18164504; IEP (part of hippocampal formation) PMID:18164504; 3 more
- Kcnh1 (potassium voltage-gated channel, subfamily H (eag-related), member 1): is active in, ISO | located in, ISS; IEA
- Kcnt1 (potassium channel, subfamily T, member 1): is active in, IDA (part of forebrain) PMID:34664085; IEP (part of forebrain) PMID:34664085; IMP (part of forebrain) PMID:34664085
- Lrfn1 (leucine rich repeat and fibronectin type III domain containing 1): is active in, IBA; ISO; IEA | located in, IEA
- Lrp1 (low density lipoprotein receptor-related protein 1): is active in, IDA (part of glutamatergic synapse; part of hippocampal formation) PMID:23760271; IEP (part of glutamatergic synapse; part of hippocampal formation) PMID:23760271
- Lrp8 (low density lipoprotein receptor-related protein 8, apolipoprotein e receptor): is active in, IDA (part of glutamatergic synapse; part of hippocampal formation) PMID:16102539; IEP (part of glutamatergic synapse; part of hippocampal formation) PMID:16102539; IMP (part of glutamatergic synapse; part of hippocampal formation) PMID:16102539
- Lrrc4 (leucine rich repeat containing 4): is active in, IDA (part of Schaffer collateral - CA1 synapse) PMID:25411505; IDA (part of hippocampal formation) PMID:25411505; IBA; ISO
- Lrrc4c (leucine rich repeat containing 4C): is active in, IDA (part of Schaffer collateral - CA1 synapse) PMID:25411505; IDA (part of hippocampal formation) PMID:25411505; IBA
- Lrrtm3 (leucine rich repeat transmembrane neuronal 3): is active in, IDA (part of glutamatergic synapse; part of brain) PMID:26776509; IDA (part of glutamatergic synapse; part of hippocampal formation) PMID:26776509; IEP (part of glutamatergic synapse; part of brain) PMID:26776509; IEP (part of glutamatergic synapse; part of hippocampal formation) PMID:26776509; 2 more
- Mpp2 (membrane protein, palmitoylated 2 (MAGUK p55 subfamily member 2)): is active in, IDA (part of glutamatergic synapse; part of hippocampal formation) PMID:26880549
- Nectin3 (nectin cell adhesion molecule 3): is active in, IDA (part of hippocampal mossy fiber to CA3 synapse) PMID:11827984; IEP (part of hippocampal mossy fiber to CA3 synapse) PMID:11827984
- Neo1 (neogenin): is active in, IDA (part of glutamatergic synapse; part of hippocampal formation) PMID:35544694; IMP (part of glutamatergic synapse; part of hippocampal formation) PMID:35544694; NAS (part of glutamatergic synapse; part of hippocampal formation) PMID:35544694
- Neto1 (neuropilin (NRP) and tolloid (TLL)-like 1): is active in, EXP (part of glutamatergic synapse; part of hippocampal formation) PMID:19243221; IDA (part of glutamatergic synapse; part of hippocampal formation) PMID:19243221; IEP (part of glutamatergic synapse; part of hippocampal formation) PMID:19243221; IMP (part of glutamatergic synapse; part of hippocampal formation) PMID:19243221; 1 more | located in, IEA
- Neto2 (neuropilin (NRP) and tolloid (TLL)-like 2): is active in, IDA (part of glutamatergic synapse; part of cerebellum) PMID:23236500; IEP (part of glutamatergic synapse; part of cerebellum) PMID:23236500; IBA | located in, IEA
- Notch1 (notch 1): is active in, IDA (part of hippocampal formation) PMID:21315255; IEP (part of hippocampal formation) PMID:21315255; IDA (part of Schaffer collateral - CA1 synapse) PMID:26635527
- Nrcam (neuronal cell adhesion molecule): is active in, IDA (part of glutamatergic synapse; part of brain) PMID:25143608; IDA (part of glutamatergic synapse; part of cerebral cortex) PMID:25143608; IEP (part of glutamatergic synapse; part of brain) PMID:25143608; IEP (part of glutamatergic synapse; part of cerebral cortex) PMID:25143608
- Nrg1 (neuregulin 1): is active in, IDA (part of mossy fiber rosette) PMID:10686589
- Nsg2 (neuron specific gene family member 2): is active in, IDA (part of glutamatergic synapse; part of hippocampal formation) PMID:30680309; IMP (part of glutamatergic synapse; part of hippocampal formation) PMID:30680309
- Plppr4 (phospholipid phosphatase related 4): is active in, IDA (part of glutamatergic synapse; part of hippocampal formation) PMID:19766573; IEP (part of glutamatergic synapse; part of hippocampal formation) PMID:19766573 | located in, IDA PMID:19766573; EXP PMID:26671989; IEA; ISO
- Prrt1 (proline-rich transmembrane protein 1): is active in, IDA (part of glutamatergic synapse; part of hippocampal formation) PMID:36429079
- Prrt2 (proline-rich transmembrane protein 2): located in, IEA; ISO
- Ptpro (protein tyrosine phosphatase receptor type O): is active in, IDA PMID:28871037; IEP PMID:28871037
- Ptprs (protein tyrosine phosphatase receptor type S): located in, ISS; ISO
- Rgs7bp (regulator of G-protein signalling 7 binding protein): is active in, IDA (part of glutamatergic synapse; part of striatum) PMID:18094251
- Rgs9 (regulator of G-protein signaling 9): is active in, IDA (part of glutamatergic synapse; part of striatum) PMID:18094251
- Robo2 (roundabout guidance receptor 2): is active in, IDA (part of hippocampal formation) PMID:34686348; IEP (part of hippocampal formation) PMID:34686348
- Ryk (receptor-like tyrosine kinase): is active in, IDA (part of glutamatergic synapse; part of hippocampal formation) PMID:34407949
- Sema4b (sema domain, immunoglobulin domain (Ig), transmembrane domain (TM) and short cytoplasmic domain, (semaphorin) 4B): is active in, IDA (part of glutamatergic synapse; part of hippocampal formation) PMID:15978582; IMP (part of glutamatergic synapse; part of hippocampal formation) PMID:15978582
- Sema4c (sema domain, immunoglobulin domain (Ig), transmembrane domain (TM) and short cytoplasmic domain, (semaphorin) 4C): is active in, IDA (part of glutamatergic synapse; part of cerebral cortex) PMID:11134026; IEP (part of glutamatergic synapse; part of cerebral cortex) PMID:11134026 | located in, IEA
- Shisa6 (shisa family member 6): is active in, IDA (part of glutamatergic synapse; part of hippocampal formation) PMID:26931375; IEP (part of glutamatergic synapse; part of hippocampal formation) PMID:26931375; IMP (part of glutamatergic synapse; part of hippocampal formation) PMID:26931375 | located in, IEA
- Shisa7 (shisa family member 7): located in, EXP PMID:29199957; EXP PMID:31601770; IEA
- Shisa9 (shisa family member 9): is active in, IDA (part of glutamatergic synapse; part of forebrain) PMID:20185686; IDA (part of glutamatergic synapse; part of hippocampal formation) PMID:20185686; IEP (part of glutamatergic synapse; part of forebrain) PMID:20185686; IEP (part of glutamatergic synapse; part of hippocampal formation) PMID:20185686; 2 more
- Sigmar1 (sigma non-opioid intracellular receptor 1): located in, EXP PMID:20167253; IEA; ISO
- Slitrk1 (SLIT and NTRK-like family, member 1): is active in, IDA (part of glutamatergic synapse; part of hippocampal formation) PMID:27273464; IEP (part of glutamatergic synapse; part of hippocampal formation) PMID:27273464; IBA; ISO; 1 more
- Slitrk5 (SLIT and NTRK-like family, member 5): is active in, IDA PMID:26004511; NAS PMID:26004511
- Sorcs2 (sortilin-related VPS10 domain containing receptor 2): located in, EXP PMID:27457814; IEA
- Sorcs3 (sortilin-related VPS10 domain containing receptor 3): is active in, IDA (part of glutamatergic synapse; part of hippocampal formation) PMID:24069373; IEP (part of glutamatergic synapse; part of hippocampal formation) PMID:24069373; IBA | located in, IEA
- Syndig1 (synapse differentiation inducing 1): is active in, IDA PMID:29490264; IBA; ISO; IEA | located in, IEA; ISO
- Tmem108 (transmembrane protein 108): is active in, IDA (part of glutamatergic synapse; part of hippocampal formation) PMID:28096412; IEP (part of glutamatergic synapse; part of hippocampal formation) PMID:28096412; IMP (part of glutamatergic synapse; part of hippocampal formation) PMID:28096412
- Tmem240 (transmembrane protein 240): is active in, IDA (part of parallel fiber to Purkinje cell synapse) PMID:32002801; IDA (part of cerebellar climbing fiber to Purkinje cell synapse) PMID:32002801
- Trappc4 (trafficking protein particle complex 4): is active in, IDA (part of cerebral cortex) PMID:11018053
- Vangl2 (VANGL planar cell polarity 2): is active in, IDA (part of glutamatergic synapse; part of hippocampal formation) PMID:34407949; ISO; IEA

Genes annotated directly: is active in, ISO (29):
- Notch2 (notch 2)
- Lrrtm4 (leucine rich repeat transmembrane neuronal 4)
- Nlgn4l (neuroligin 4-like)
- P2rx2 (purinergic receptor P2X, ligand-gated ion channel, 2)
- Mdga2 (MAM domain containing glycosylphosphatidylinositol anchor 2)
- Arc (activity regulated cytoskeletal-associated protein)
- Mdga1 (MAM domain containing glycosylphosphatidylinositol anchor 1)
- Vdac1 (voltage-dependent anion channel 1)
- Ptprz1 (protein tyrosine phosphatase receptor type Z, polypeptide 1)
- Chrm4 (cholinergic receptor, muscarinic 4)
- Pacsin1 (protein kinase C and casein kinase substrate in neurons 1)
- P2rx4 (purinergic receptor P2X, ligand-gated ion channel 4)
- Igsf11 (immunoglobulin superfamily, member 11)
- Scn8a (sodium channel, voltage-gated, type VIII, alpha)
- Lrrc7 (leucine rich repeat containing 7)
- Chrm3 (cholinergic receptor, muscarinic 3, cardiac)
- Kcnab2 (potassium voltage-gated channel, shaker-related subfamily, beta member 2)
- Wrap53 (WD repeat containing, antisense to Trp53)
- Ptprf (protein tyrosine phosphatase receptor type F)
- Rtn4 (reticulon 4)
- Ptprt (protein tyrosine phosphatase receptor type T)
- Efnb3 (ephrin B3)
- Drd3 (dopamine receptor D3)
- Drd5 (dopamine receptor D5)
- Lrrc15 (leucine rich repeat containing 15)
- Il1rapl1 (interleukin 1 receptor accessory protein-like 1)
- Nptn (neuroplastin)
- Itga8 (integrin alpha 8)
- Cnih2 (cornichon family AMPA receptor auxiliary protein 2)

Genes annotated directly: located in, ISS; IEA; ISO (4):
Abhd17c, Dagla, Prr7, Cacna1c

Genes annotated directly: is active in, IBA; ISO (10):
- Atp2b2 (ATPase, Ca++ transporting, plasma membrane 2)
- Clstn1 (calsyntenin 1)
- Dlg2 (discs large MAGUK scaffold protein 2)
- Dlg4 (discs large MAGUK scaffold protein 4)
- Gria4 (glutamate receptor, ionotropic, AMPA4 (alpha 4))
- Grin3b (glutamate receptor, ionotropic, NMDA3B)
- Grm1 (glutamate receptor, metabotropic 1)
- Lrfn2 (leucine rich repeat and fibronectin type III domain containing 2)
- Ntm (neurotrimin)
- Slitrk3 (SLIT and NTRK-like family, member 3)

Genes annotated directly: is active in, IBA (8):
- Grik1 (glutamate receptor, ionotropic, kainate 1)
- Grik2 (glutamate receptor, ionotropic, kainate 2 (beta 2))
- Grik4 (glutamate receptor, ionotropic, kainate 4)
- Iqsec1 (IQ motif and Sec7 domain 1)
- Iqsec3 (IQ motif and Sec7 domain 3)
- Grm5 (glutamate receptor, metabotropic 5)
- Dlg3 (discs large MAGUK scaffold protein 3)
- Dlg1 (discs large MAGUK scaffold protein 1)

Genes annotated directly: is active in, ISO; IEA (14):
Actn2 Adra2a Adra2c Chrm1 Epha7 Igsf9 Lrfn3 Lrrtm2 Lzts1 Oprd1 Sema4f Slc16a7 Slc30a1 Stx1a

Genes annotated directly: located in, IEA (6):
- Epha4 (Eph receptor A4)
- Lin7b (lin-7 homolog B, crumbs cell polarity complex component)
- Lin7a (lin-7 homolog A, crumbs cell polarity complex component)
- Sorcs1 (sortilin-related VPS10 domain containing receptor 1)
- Kcnk2 (potassium channel, subfamily K, member 2)
- Lin7c (lin-7 homolog C, crumbs cell polarity complex component)

Genes annotated directly: is active in, IBA; ISO; IEA (6):
- Gsg1l (GSG1-like)
- Lrrc4b (leucine rich repeat containing 4B)
- Lrfn4 (leucine rich repeat and fibronectin type III domain containing 4)
- Cacng7 (calcium channel, voltage-dependent, gamma subunit 7)
- Grin2d (glutamate receptor, ionotropic, NMDA2D (epsilon 4))
- Lrfn5 (leucine rich repeat and fibronectin type III domain containing 5)

Further genes annotated to more specific terms (11):
- Akap9 (A kinase anchor protein 9)
- Cnksr2 (connector enhancer of kinase suppressor of Ras 2)
- Dgkb (diacylglycerol kinase, beta)
- Dgki (diacylglycerol kinase, iota)
- Fgf22 (fibroblast growth factor 22)
- Olfm1 (olfactomedin 1)
- Olfm2 (olfactomedin 2)
- Pde10a (phosphodiesterase 10A)
- Rnf10 (ring finger protein 10)
- Scrib (scribbled planar cell polarity)
- Tiam1 (T cell lymphoma invasion and metastasis 1)
